Transcription factor: SP4 (Sp4 transcription factor)
Species: Homo sapiens
Database: ChEA3 tissue library, fibroblast
Content: genes co-expressed with the factor in samples of this tissue

Co-expressed genes (300):
FAM169A, MATR3, ALMS1, GRK3, LRBA, SET, RMND5A, PCDHAC1, FZD3, STRBP, KDM5B, HOMER1, SEPTIN3, TET1, PANK3, NAP1L2, ATF7IP, ZNF525, CDS1, MED12L, ZNF121, GRIP1, KIF1A, CXADR, WNK3,
DCP2, P2RY1, ATP8A1, RP11-255H23.2, LIN28A, FHIP1A, MDN1, JMJD1C, KIF21B, UBR5, FAT3, CECR2, TEX15, PHF3, CHD8, PHLPP1, RIMS4, TRIM71, USP9X, ZNF678, ARFGEF3, NSD1, MAP7, RANBP2, RYR2,
TC2N, SMARCA5, TCF20, ADGRV1, SINHCAF, HNRNPC, NELL2, BEND4, KDM1A, RP5-862P8.2, EPB41L4B, MAP3K9, POLR3G, TAF4B, SALL2, ADAM22, L1TD1, KLHL23, NUP205, RBM27, JARID2, DICER1, SALL4, FNBP1L, ACVR2B,
IGF2BP1, GCNT2, ANAPC1, XRCC5, EPB41, CCDC88C, MBTD1, LIN28B, USP44, CRIP3, NUP155, HOOK1, GRID2, N4BP3, PPM1E, LRRC8B, BRWD1, PSIP1, HNRNPU, AFDN, ADNP2, POU2F1, H1-3, XPO1, PREX2,
CELF1, VWDE, TMEM151B, STK26, AASS, PPM1B, CD24, FAM131B, SNRPN, CACNA1B, BNIP3P9, MYCN, RBM15, ARFGEF1, LCK, ANKRD18CP, ESRP1, SORL1, VASH2, PPFIA3, RLF, RAB11FIP4, TTC9, HSP90AB1, ADCY1,
PRKDC, JADE1, AGTPBP1, SEPHS1, NPM1, KDM6A, IL17RD, PPP1CC, ZFP42, U2SURP, TRIM24, KIF5C, EIF4B, GABRB3, ZNF204P, AIF1L, SYNE2, PRKCQ, ZNF732, KCNG3, KIF21A, RIMS3, MIB1, N4BP2, F11R,
RPRD1A, TAFA4, NUFIP2, HTR7, ATCAY, RPS6KA1, KLKB1, CRIPTO, ADGRL1, WSCD1, PHC1, ICE1, CEBPZ, CGNL1, PAWR, LARS1, ADD2, SCAMP5, TCEAL2, UBA2, RBM12, AGPAT5, PIM2, ZMYM2, MGA,
XKR7, LMTK2, MAL2, RIF1, ARL5B, GOLGA2P7, G3BP1, NRXN1, SEMA6A, LMTK3, PLA2G3, NANOG, TXLNG, ZBTB44, IQGAP2, XPR1, TUBB2B, TUNAR, CLASP2, DUSP16, SF3B1, TMEM132B, ZNF91, CCND2, TIAM1,
GTPBP1, NLK, KDF1, AZIN1, RFC1, LRATD2, CBX2, HSPD1, NUCKS1, RBM47, CHD7, HELLS, DHX15, CERS6, PPAT, ELAVL2, LRPPRC, CAMKV, CDCA7L, PLS1, ENHO, PPP1R16B, RESF1, ZNF850, JPH3,
DNMT3B, REPS1, FGFR2, PPM1L, ZBTB37, RCC2, OGDHL, NUDT21, RLIM, SCG3, ZDBF2, TERF1, NLN, TICRR, ZNF92, CAND1, ZNF714, MYEF2, RRP1B, RALGAPA1, RAB3C, PDE7A, MED13, CTDSPL2, DOCK3,
PAIP2B, CSRNP3, MIER3, PLEKHH1, LIG3, SPTBN2, EHMT2, STRN, PHF21B, USP28, BPTF, DDX6, PDZD4, NR6A1, AP1M2, SYT1, DHX9, PAK1, IGF2BP3, GPRIN2, HSD17B4, KNOP1, MTOR, PROKR1, MSH2,
LAPTM4B, ARHGAP19, TMEM125, PPM1H, KLHDC7A, SLAIN1, BIRC6, SCAF8, GLS2, WDHD1, PLCH1, SUPT16H, RRM2B, PRKX, DENND1C, PPP2R2B, FEM1B, BTAF1, JPH1, PGM2L1, MRPS30, ZNF43, PLEKHG4B, BLM, ZNF462
